Gene set: Small hand
Species: Homo sapiens
Database: Enrichr library DisGeNET
Set type: genes associated with a disease
Resource: https://www.disgenet.org

Genes (64):
MCTP2, FGD1, SNORD115-1, ADNP, TBCE, RAD21, SLC26A2, SHROOM4, XYLT1, FBN1, CUL4B, SNRPN, SNORD116-1, COL3A1, KIFBP, PWAR1, CTNND2, MKRN3-AS1, TRPV4, KMT2A, NSUN2, POC1A, HERC2, ORC1, FGFR2,
CENPE, SMC3, TCF4, ZDHHC15, GJA1, USP9X, VPS13B, MBD5, SMC1A, LTBP3, HDAC8, SEMA5A, LIG4, DPM1, WDR81, SLC6A17, SETD5, MAGEL2, NDN, SNHG14, NPAP1, NGLY1, SON, RECQL4, LAS1L,
CDKL5, FMR1, CANT1, CCBE1, KCNJ2, PWRN1, EVC, WRN, PPM1D, COL11A1, HDAC4, EVC2, NIPBL, MKRN3
